# Skin Neoplasms

Organism: Homo sapiens
Source: Enrichr library DisGeNET
Set type: genes associated with a disease
Resource: https://www.disgenet.org

Genes (255):
ADAM12, ADAM17, ADAMTSL3, ADM, AICDA, AIRE, AKT1, ANXA1, APC, AQP3, ASIP, ATF2, ATM, AURKA, AXL, BAP1, BCL2, BMI1, BRAF, CASP10, CASP14, CASP3, CASP8, CCHCR1, CCL22,
CCL27, CCND1, CCR6, CD28, CD34, CD44, CDK4, CDKN2A, CDKN2B, CDKN3, CEBPA, CEBPD, CHEK2, CHUK, CLIC4, CLOCK, CLU, CNR1, CNR2, COL1A1, COMMD3-BMI1, CSF3, CSNK2A1, CSNK2A2, CSNK2B,
CTLA4, CTNNB1, CTNND1, CXCL8, CXCR3, CYLD, CYP2B6, DDB2, DICER1, DPP4, DSC2, DSC3, E2F1, EDNRB, EGF, EGFR, EPHA1, EPHX1, ERBB2, ERBB3, ERBB4, ERCC2, EREG, ERRFI1, F2RL1,
FANCD2, FGFR2, FGFR3, FLCN, FLT1, FUT1, GABPA, GJA1, GJB2, GJB5, GLI1, GLI2, GPR55, GSTA4, GSTK1, GSTM1, GSTT1, GYPA, HCAR2, HCAR3, HDAC6, HGF, HHIP, HIF1A, HLA-G,
HNRNPK, HOXC4, HPGDS, HRAS, HSPG2, IFNA1, IFNA13, IFNG, IGF1, IGF1R, IL1A, IL1B, IL6, IRF1, ITGAE, IVL, KIT, KLK3, KLK6, KRT1, KRT10, KRT15, KRT17, KRT19, KRT5,
KRT8, LCN2, LGALS3, LMNA, LONP1, LORICRIN, LRIG1, MAPK14, MC1R, MDM2, MEN1, MGMT, MLH1, MMP10, MMP11, MMP14, MMP19, MMP2, MMP9, MRC1, MSH2, MSH6, MT-CO2, MTOR, NCAM1,
NF2, NFE2L2, NOTCH1, NOTCH2, NOTCH3, NOTCH4, NPM1, NPPA, NR1I2, NTHL1, NTRK1, OCRL, ODC1, OGG1, P2RX5, P2RX7, P2RY1, P2RY2, PADI2, PCSK6, PDGFB, PDGFRB, PEA15, PIK3CA, PLAT,
PML, PMVK, POLE, POT1, PPARD, PRKCD, PSEN1, PTCH1, PTGS2, PTK2B, RAB40B, RAC1, RALGDS, RARA, RBP4, RELA, RET, RMRP, RPA1, RPE65, RUNX1, S100A4, S100A7, S100A8, SDC1,
SEMA6A, SERPINB4, SHH, SIRT1, SLC52A1, SLCO6A1, SLIT2, SMAD2, SMNDC1, SMO, SOD2, SOX9, SP1, SPANXA1, SPANXA2, SPANXC, STAT3, STK11, STK38L, TBPL1, TERF2, TERT, TFAP2E, TGFB1, TGFBR1,
TIAM1, TIMP1, TIMP2, TLR7, TNC, TNF, TNFRSF19, TNFRSF1B, TP53, TP53BP1, TRBV20OR9-2, TRIM27, TSC1, TYMP, TYR, UBE2B, USP1, VCAM1, VCAN, VDR, VEGFA, WNT10A, WNT10B, XBP1, XPA,
XPC, XRCC1, XRCC3, XYLT2, ZMIZ1
